alpha,alpha-trehalase activity
Arabidopsis thaliana, Gene Ontology annotations

Catalysis of the reaction: alpha,alpha-trehalose + H2O = 2 D-glucose.

Identifier: GO:0004555
Parent terms: is a trehalase activity
Aspect: molecular function
Evidence codes: EXP inferred from experiment; IBA biological aspect of ancestor; IDA direct assay; IEA electronic annotation

Genes annotated directly (1):
- TRE1 (trehalase 1): enables, IDA PMID:11161063; EXP PMID:21426427; IEA; IBA
